GO term: single-strand break-containing DNA binding
Species: Canis lupus familiaris
Database: Gene Ontology annotations
Description: Binding to damaged DNA containing single-strand breaks (SSBs).
Identifier: GO:1990165
Synonyms: single-strand break-containing damaged DNA binding; SSB-containing DNA binding
Parent terms: is a damaged DNA binding
Aspect: molecular function
Evidence codes: IBA biological aspect of ancestor; IEA electronic annotation

Genes annotated directly (3):
- APTX (aprataxin): enables, IBA; IEA
- PARP1 (poly(ADP-ribose) polymerase 1): enables, IEA
- XRCC1 (X-ray repair cross complementing 1): enables, IEA
